Organism: Homo sapiens
Source: Harmonizome dataset HMDB Metabolites of Enzymes
Set type: metabolite
Association: protein-metabolite associations by manual literature curation
Measurement: association by literature curation

Genes (34):
MTTP PNLIP CPT1A APOE LIPG MGLL LIPF P4HB APOA1 APOC3 CETP PLB1 MOGAT3 PNLIPRP1 MOGAT2 SLC27A1 CPT1B LIPE CEL PNLIPRP2 CES1 APOB CPT2 DGAT1 LIPC
LPL PNPLA4 APOA5 PNPLA3 CD36 MOGAT1 LIPA DGAT2 APOA4

Set: TG(18:0/22:2(13Z,16Z)/20:4(5Z,8Z,11Z,14Z))
Link: http://www.hmdb.ca/metabolites/HMDB45224
